Organism: Bos taurus
Source: Gene Ontology annotations
Aspect: biological process
Evidence codes: IEA electronic annotation

Genes annotated directly (1):
- LHCGR (luteinizing hormone/choriogonadotropin receptor): involved in, IEA

Further genes annotated to more specific terms (8):
EDN1, EDNRA, FSHR, NOTCH1, NSMF, SLC5A5, TGFBR3, WT1

GO term: response to gonadotropin
Any process that results in a change in state or activity of a cell or an organism (in terms of movement, secretion, enzyme production, gene expression, etc.) as a result of a gonadotropin stimulus.
Identifier: GO:0034698
Synonyms: response to gonadotropin stimulus
Parent terms: is a response to hormone
Child terms with annotated genes: response to follicle-stimulating hormone (5); response to luteinizing hormone (4); response to human chorionic gonadotropin (2); cellular response to gonadotropin stimulus (8)
